Organism: Xenopus tropicalis
Source: Gene Ontology annotations
Aspect: molecular function
Evidence codes: IBA biological aspect of ancestor; IEA electronic annotation

Genes annotated directly: enables, IEA (70):
gxylt1, xxylt1, fut9, LOC100485879, gcnt1, alg1, alg2, XB990816, gcnt4, b4galt3, fut3, eogt, pigb, alg11, glt1d1, c1galt1, LOC100497863, b4galt1.2, large1, b4galt3l2, b4galt3l1, gcnt2.2, glt8d2, glt8d1, xylt1,
large2, ugcg, extl2, rfng, pomgnt2, ext1, alg9, b4galt2, fut8, XB5907743, gyg1, b4galt1, lfng, b4galt6, xylt2, b4galt7, gxylt2, qtman, tymp, LOC100485897, pofut3, b4galt5, LOC100491539, extl3, LOC100486030,
alg12, LOC100498016, fut6.2, b3glct, fut5, gcnt7, fut4, fut6, LOC100486323, gyg2, pigz, b4galt1l, piga, ext2, fut7, b4galt4, st6galnac6, XB5871033, LOC100486174, gcnt3

Genes annotated directly: enables, IEA; IBA (13):
LOC100495879, XB5872720, LOC101733314, LOC101733647, pgap4, LOC100485657, LOC105945137, LOC100495552, LOC100495391, ogt, LOC100495094, LOC100491749, XB5947713

Genes annotated directly: enables, IBA (6):
b3galt4, b3galt9, b3gnt5, LOC100492375, LOC101734599, mgat3

Further genes annotated to more specific terms (281):
a4galt, a4galtl, a4gnt, abo, abo.2, abo.3, abo.4, abo2, agl, alg10, alg13, alg13l, alg3, alg5, alg6, alg8, aprt, aprtl, art1, art1.2, art1.3, art5, art5l.3, b3galnt2, b3galt1,
b3galt1l, b3galt2, b3galt2l, b3galt2l.10, b3galt2l.11, b3galt2l.13, b3galt2l.8, b3galt2l.9, b3galt5, b3galt5.2, b3galt5.3, b3galt5.4, b3galt5.5, b3galt5.6, b3galt5l, b3galt6, b3gat1, b3gat1l, b3gat2, b3gat3, b3gnt2, b3gnt3, b3gnt3.2, b3gnt4, b3gnt7,
b3gnt9, b4galnt1, b4galnt2, b4galnt3, b4galnt4, b4gat1, chpf, chpf2, chsy1, chsy3, colgalt1, colgalt2, csgalnact1, csgalnact2, dmac2, dpm1, dpy19l1, dpy19l3, dpy19l4, fmnl2, fut1, fut2, galnt1, galnt10, galnt11,
galnt12, galnt13, galnt14, galnt15, galnt16, galnt17, galnt18, galnt2, galnt3, galnt4, galnt5, galnt6, galnt6.2, galnt6.3, galnt7, galnt9, galntl6, gbe1, gys1, gys2, has-rs, has1, has2, hprt1, kras,
lacc1, LOC100145149, LOC100170623, LOC100485144, LOC100486078, LOC100487812, LOC100488176, LOC100488200, LOC100488328, LOC100489278, LOC100489326, LOC100489490, LOC100489821, LOC100490338, LOC100490508, LOC100490678, LOC100491162, LOC100491571, LOC100491742, LOC100491908, LOC100492379, LOC100492744, LOC100492907, LOC100493218, LOC100493232,
LOC100493399, LOC100493422, LOC100493555, LOC100493872, LOC100494225, LOC100494334, LOC100494545, LOC100494827, LOC100494987, LOC100495967, LOC100497034, LOC100497037, LOC100497191, LOC100497193, LOC100497569, LOC100497665, LOC101731378, LOC101731695, LOC101731886, LOC101732240, LOC101732799, LOC101733382, LOC101733668, LOC101733889, LOC101733902,
LOC101733959, LOC101734865, LOC105947355, LOC105947701, LOC108648817, LOC108648819, LOC116406428, LOC116406461, LOC116406683, LOC116406760, LOC116407752, LOC116408582, LOC116408630, LOC116408723, LOC116408937, LOC116409818, LOC116409851, LOC116409854, LOC116410429, LOC116410858, LOC116410910, LOC448276, mgat1, mgat2, mgat2l,
mgat4a, mgat4b, mgat4c, mgat4d, mgat4g, mgat5, mgat5b, mtap, nampt, parp1, parp10, parp11, parp12.3, parp12.4, parp14, parp14.2, parp14.3, parp14.4, parp14.5, parp14.6, parp14l, parp14l.2, parp16, parp2, parp3,
parp4, parp4.2, parp4.3, parp4.4, parp4.5, parp6, parp8, parp9, pigc, pigm, pigp, pigq, pigv, plod3, pnp, pofut1, pofut2, pofut4, poglut1, poglut2, poglut3, pomgnt1, pomt1, pomt2, ppat,
prtfdc1, pygb, pygl, pygm, qng1, qprt, qtrt1, qtrt2, rxylt1, sirt4, st3gal1, st3gal2, st3gal3, st3gal4, st3gal5, st3gal6, st3gal8, st6gal1, st6gal2, st6galnac1, st6galnac2, st6galnac3, st6galnac4, st6galnac5, st8sia1,
st8sia2, st8sia3, st8sia4, st8sia5, st8sia6, stt3a, stt3b, tiparp, tmtc1, tmtc2, tmtc3, tmtc4, tnks, tnks2, uggt1, uggt2, ugt1a1, ugt1a6, ugt2a1, ugt3a1, ugt3a2, ugt8, umps, upp1, upp2,
vax2, XB5799088, XB5969542, zbtb40, zc3av1, znf414

GO term: glycosyltransferase activity
Catalysis of the transfer of a glycosyl group from one compound (donor) to another (acceptor).
Identifier: GO:0016757
Synonyms: transferase activity, transferring glycosyl groups; transglycosidase activity; transglycosylase activity
Parent terms: is a transferase activity
Child terms with annotated genes: UDP-glycosyltransferase activity (191); sialyltransferase activity (22); hexosyltransferase activity (249); pentosyltransferase activity (85)
